NCIH684
Homo sapiens, Harmonizome dataset CCLE Cell Line Gene Expression Profiles

cell line derived from liver (Cancer Cell Line Encyclopedia)

Set type: cell line
Association: gene-cell line associations by differential expression of gene across cell lines
Measurement: gene expression by microarray

High expression (442):
BTNL3, PNLIPRP2, NOX1, CBLC, BTNL8, PLAGL2, HELZ2, VIL1, NR1I2, CDHR5, LRRC66, ATP12A, C3orf85, MYH4, LAD1, SLC17A4, PRSS8, MUC17, GCM2, HNF1A, LGALS4, C2orf72, MEP1A, MOGAT3, XPNPEP2,
RMDN3, DGAT1, SLC39A5, PAQR8, TNMD, SERPINA7, ITPKA, RNF32, RETNLB, LGALS2, PRAP1, ACSS2, SHROOM1, LINC03040, NOS3, PATL1, SGK2, CEACAM1, CLDN15, MAGEB4, ATP10B, RPAP1, COL28A1, CGREF1, GALT,
H1-0, PCK2, IHH, ANKS4B, ASIP, SLC51B, HSD11B2, BATF2, C4BPA, FFAR4, SLC44A4, SLC22A11, CES2, RHBDL1, AVL9, ELMO3, CDK18, CALML4, REN, FAM3D, HRCT1, SEMA4G, MPST, ANO9, HEPH,
MYH1, SLC37A4, MYO1A, EVX1, NHERF4, TMEM141, GLYCTK, DGKQ, MSMO1, C8G, AMN, GPD1, ENTPD5, SLCO2B1, CHDH, CLCN2, KHNYN, TMEM63A, PIK3C2B, HDHD3, LRRC19, HCG4B, HHLA2, GUCA2A, CMPK2,
ZG16, RIPK3, ASL, SLC2A8, STARD5, SIGMAR1, MAPK3, TDO2, ARHGEF39, CYP2S1, HSD17B4, ACE2, SACK1E, LRRC36, ADGRG7, CLCN5, IRF9, CRYL1, SLC10A2, PUDP, CDH17, FUT2, VILL, ANG, KNG1,
STX3, TNFRSF11A, HAAO, ZDHHC3, TAC1, ABCC13, UGT2A3, MALRD1, IFT172, GPA33, BOD1L2, CLPS, CDX1, PPIP5K1, TTC38, ATP2C2, PPP1R14D, TLDC2, IL22RA1, ACBD5, C4orf33, RNASE4, TRIM15, DENND4C, CYP2J2,
PKDCC, ADH6, ADAR, MYBPC1, CASP5, SLC26A6, FABP1, MMP15, LINC01558, PDHA2, CLDN3, CAPN15, PARP9, NR1H3, AGR2, PLEKHG6, NDNF, DEFA6, PLEKHA6, CDC42EP5, USH1C, OTOS, TJP3, TM9SF4, PANK1,
CIDEC, ETHE1, OLFM4, SPG21, CDH16, KRTCAP3, ITPA, TTR, PPARA, ITLN1, NAT2, TMPRSS2, FASTKD4, KIF16B, GPR35, AQR, OAS3, TM4SF20, ADH4, FCSK, LOC93432, LOC145845, WFDC6, UGT8, GOLT1A,
TMED4, TRIM14, MUC3A, LPCAT4, TMC7, CWH43, PPBP, APOB, CEACAM7, ORM1, SLC35D1, TMEM168, MX1, TST, RNF31, CKB, SPZ1, PNPT1, TPRN, HOTTIP, PRELID2, SLC28A2, FCGRT, PNPLA1, TAS2R41,
DDRGK1, GALK2, SLC5A9, RBP2, CCR6, GABRA4, OVOL1, RNPEP, DEFA5, LOC730102, TMEM45B, GBA2, DARS2, LEP, CDHR2, MYO7B, SLC37A1, MUC13, PIP4P1, GP2, CYP2C18, RAB25, USP38, MYH8, PPP2R5A,
PHGR1, PPA2, TTC13, CLRN3, TLN2, EPB41L1, IQGAP3, CCDC61, GINS1, MVD, USP54, SPIRE2, SNTN, OAS2, SPATA2, TMEM176A, RBP4, LINC02877, BPHL, LOC285819, TMEM176B, HADH, SEC16B, INTS14, MCRIP2,
IZUMO1, SERPINA10, CPS1, UPK3A, SPINK1, VPS33B, CCDC51, RNF126P1, MMAA, PI4K2B, SCD, LOC100505635, TMEM62, MYD88, UNC5CL, TRIM10, ZNF32-AS3, PECR, H2BC13, STK35, CYFIP1, TRAP1, SHISA5, DNPH1, TRABD2A,
CLDN7, SLC26A3, GABRR1, SLC19A3, KAAG1, ANKRD40CL, SUCLG2, FGFR4, ZNF57, P4HTM, LRRC31, SUOX, STYXL2, SOWAHA, SLC17A9, SULT2A1, CYP4F12, STXBP6, PTPRB, CST1, TSBP1, HOXA13, CYP4F2, LOC100288152, NAAA,
CASP6, SLC7A7, PFKFB2, HLCS, UBAP2, FAM184B, SLC67A2, ENTPD6, PRSS3, PNP, SNRPB, GPKOW, AAA1, WDR90, PIGZ, NENF, LOC253044, DHDH, DEFB127, CAMSAP3, LOC100507513, ASGR1, LMOD3, TRIM31, CLIC1,
PMM2, CRLS1, ISX, NOSTRIN, OBP2B, TSPAN8, DQX1, UGT1A6, FBXL15, H2AC15, ADAP1, RPP25L, FSAF1, EPSTI1, CREG2, AFG2B, BRSK1, PLA2G12B, RHOU, MAPKAPK5, KCNQ1, F7, TYRO3, IL33, AQP11,
TTC39B, CRB3, SCO2, CYSTM1, FAM3B, MYOM3, TUBGCP4, LNX1, NANP, NDUFA10, DAPK2, TRIM21, BCL2L14, EPHA1, CHCHD10, LOC388780, SLC11A2, CYP2B6, PRPS2, SH3D19, R3HDML, TGM3, FCRL4, DDX60, IGLV3-25,
DUS2, UBOX5, POF1B, CXCL13, PIWIL2, NOA1, SULT1B1, IYD, MTMR11, DUSP18, PKLR, ARSL, ACVR1B, HCN1, TUBAL3, TRIM42, TRAPPC2L, DTX3L, RASL12, ZBTB7A, AGMAT, CLDN4, LYZ, CLRN1-AS1, BCO1,
LCN12, CLN3, KIR2DL1, SMIM24, ABHD17C, COX18, LDHD, AGR3, GCNT3, ARID3A, TFEC, STAP2, NWD2, XK, PLLP, PHETA1, GRIN3B

Low expression (289):
WDR47, LINC01963, RB1CC1, INE1, ISLR2, WDR19, CHL1-AS2, MPP4, C1orf52, MYL1, MTMR9, BBX, SEMA6C, DHX40, HHIPL2, VAMP1, RRM2B, LTA, LOC646762, RECQL, MTMR9LP, ZNF586, BTF3L4, DYDC2, CHST8,
ELOC, FXR1, DNAJC27-AS1, LOC339666, DRP2, APPL1, RGS9, IFT20, HACE1, DNAJB4, TRAC, KCNJ5-AS1, CAPRIN2, PYGM, DNM1L, SYF2, TRIM55, RNF19A, RPS6KB1, ZCWPW1, ZDHHC17, NKIRAS1, ZCWPW2, DDO, MRPS21,
LINC00474, NAP1L1, SLU7, LRRC40, HAMP, DEGS1, SS18, HCFC2, PRR23E, BNIP3L, LCE2B, USP6, RAD51C, EIF1, RETN, ARHGEF17, MIR3682, POLR2J4, IPO8, KLF15, CTF1, ETV2, UNC5A, ENY2, DYRK1B,
SSTR5, ZFYVE1, MAL, PRKAR1A, SSMEM1, TRIT1, UBE2W, PCBP3, TMEM50A, WASF1, TWSG1, B4GALNT2, MCRIP1, SEC14L1, LOC200772, LOC100505622, CD40LG, MEG3, UBE2J1, FERRY3, PNPLA8, CWC25, GFAP, NIN, EFHC1,
DNLZ, VEZF1, FAM13B, CSDE1, ZSWIM7, DHX36, HOATZ, CTNNA3, CLEC4F, SDS, CDC27, AMZ2, ZNF264, ZZZ3, TRIM23, EPOR, KTN1, KLC1, RALBP1, MAP3K3, FBXO27, IL22RA2, LOC100507006, NPTX2, THAP1,
MIR497HG, LINC00421, LLGL1, EBF3, HOMER1, PRG2, ZC3H10, DACT3, WDCP, ZMYM4, FABP2, ROCK1, AMZ2P1, APPBP2, RPAP2, ARSI, PIP4K2A, LOC100506844, SMTNL1, ZCRB1, TPRXL, PGM1, ABTB1, SVBP, BICD2,
NME7, UROD, ODAD3, KRT10, SYTL3, CEP162, CSTL1, ZAN, SOX21, PPHLN1, IFT80, LUZP4, RGS19, VWA3A, MORN3, SOHLH1, SALL2, SRARP, SNAPC1, TSPAN10, CREBL2, FAM229B, ZSWIM8, KCNAB1, GATA5,
ASB11, ROPN1, LYRM2, MGC45800, MUSK, ZNF474, FSHB, TEKT2, KDM4A, ECEL1, TOGARAM1, C1orf162, USP33, LIG4, INPP5K, SPX, CD2, ZBTB10, CFAP161, TMSB4Y, PABPC1L2B, ITGB3, CGRRF1, LOC286367, CLIC6,
KRABD3, CD5L, BCAS2, ALMS1, TRAF3IP2-AS1, YAF2, STRADA, TMEM131L, IMPA1, SLC36A4, NTN1, PTPN5, CCDC28A, MMRN1, RCBTB2, WDFY4, FBXO30, CSGALNACT2, MMP10, DLX2, LIN28A, TUBG2, SLC2A5, PSMC5, SAMTOR,
PRKACG, PLEKHM2, MAP1A, CCDC91, CD8A, TCEA2, CRB1, CHRNB1, DTX1, KHDRBS2, MYBL1, PCDH10, ARL6, DNAJC18, USP48, AAK1, GTF2H5, TAOK1, CCDC70, COX6B2, RAB2A, GJB6, DCT, ODF2L, ZNF134,
OGFRL1, SLC39A6, IKBIP, CDK5R2, KIFAP3, MEIOB, UBXN2B, PVT1, ARHGAP31, CORO6, FBXL4, STAU2, SUPT4H1, DCAF4L1, MACF1, CCDC127, TMEM91, ING4, HLA-DRB6, IFT25, CD1B, SPART-AS1, HTR5A, ZNF292, EMID1,
ZDHHC2, CFAP36, ORMDL1, SGPP1, PIP4K2B, KATNAL1, GDF2, STXBP4, KCNIP4, CEP70, NARF, MYO5A, PTBP2, EFCAB7
